Abnormal upper motor neuron morphology
Homo sapiens, DisGeNET, all sources

UMLS: C4025723
Class: Anatomical Abnormality

Score 0.1 to 0.3 (20):
- FUS (FUS DNA/RNA binding protein)
- GBE1 (1,4-alpha-glucan branching enzyme 1)
- ALDH18A1 (aldehyde dehydrogenase 18 family member A1)
- SPG7 (SPG7 matrix AAA peptidase subunit, paraplegin)
- TYROBP (transmembrane immune signaling adaptor TYROBP)
- VCP (valosin containing protein)
- SQSTM1 (sequestosome 1)
- MATR3 (matrin 3)
- SIGMAR1 (sigma receptor chaperone 1)
- POLR3A (RNA polymerase III subunit A)
- ERLIN2 (ER lipid raft associated 2)
- SETX (senataxin)
- TARDBP (TAR DNA binding protein)
- TBK1 (TANK binding kinase 1)
- POLR3B (RNA polymerase III subunit B)
- ALS2 (alsin Rho guanine nucleotide exchange factor ALS2)
- IFIH1 (interferon induced with helicase C domain 1)
- SPG11 (SPG11 vesicle trafficking associated, spatacsin)
- C9orf72 (C9orf72-SMCR8 complex subunit)
- CHCHD10 (coiled-coil-helix-coiled-coil-helix domain containing 10)
